microRNA set: ATPase-coupled inorganic anion transmembrane transporter activity (GO:0043225)
Species: Homo sapiens
Database: miEAA, GO Annotations indirect mature

microRNAs (165):
hsa-let-7a-3p, hsa-let-7b-3p, hsa-let-7b-5p, hsa-let-7f-1-3p, hsa-miR-1-3p, hsa-miR-101-3p, hsa-miR-105-5p, hsa-miR-1199-3p, hsa-miR-1224-3p, hsa-miR-1226-5p, hsa-miR-1229-3p, hsa-miR-124-3p, hsa-miR-125b-5p, hsa-miR-1273h-3p, hsa-miR-1275, hsa-miR-1277-5p, hsa-miR-129-5p, hsa-miR-1291, hsa-miR-1304-5p, hsa-miR-132-3p, hsa-miR-1323, hsa-miR-134-5p, hsa-miR-1343-5p, hsa-miR-142-3p, hsa-miR-144-3p,
hsa-miR-145-5p, hsa-miR-155-5p, hsa-miR-15a-5p, hsa-miR-15b-5p, hsa-miR-16-5p, hsa-miR-1825, hsa-miR-183-5p, hsa-miR-185-3p, hsa-miR-185-5p, hsa-miR-188-5p, hsa-miR-1914-3p, hsa-miR-192-5p, hsa-miR-195-5p, hsa-miR-197-3p, hsa-miR-199a-5p, hsa-miR-199b-5p, hsa-miR-214-3p, hsa-miR-223-3p, hsa-miR-224-5p, hsa-miR-23b-3p, hsa-miR-2467-3p, hsa-miR-300, hsa-miR-3133, hsa-miR-3148, hsa-miR-3150a-3p,
hsa-miR-3166, hsa-miR-3175, hsa-miR-3180-5p, hsa-miR-3184-5p, hsa-miR-3191-5p, hsa-miR-324-5p, hsa-miR-326, hsa-miR-329-3p, hsa-miR-330-5p, hsa-miR-335-5p, hsa-miR-339-5p, hsa-miR-345-5p, hsa-miR-361-3p, hsa-miR-3619-5p, hsa-miR-362-3p, hsa-miR-3622a-3p, hsa-miR-3622b-3p, hsa-miR-381-3p, hsa-miR-3924, hsa-miR-3941, hsa-miR-3978, hsa-miR-423-5p, hsa-miR-424-5p, hsa-miR-4254, hsa-miR-4299,
hsa-miR-4306, hsa-miR-4308, hsa-miR-4323, hsa-miR-433-3p, hsa-miR-4434, hsa-miR-4447, hsa-miR-4456, hsa-miR-4472, hsa-miR-4511, hsa-miR-4516, hsa-miR-4525, hsa-miR-4531, hsa-miR-4644, hsa-miR-4665-5p, hsa-miR-4666a-3p, hsa-miR-4668-5p, hsa-miR-4675, hsa-miR-4723-5p, hsa-miR-4739, hsa-miR-4741, hsa-miR-4758-3p, hsa-miR-4771, hsa-miR-4773, hsa-miR-490-3p, hsa-miR-491-5p,
hsa-miR-494-3p, hsa-miR-497-5p, hsa-miR-499b-5p, hsa-miR-5010-5p, hsa-miR-509-3p, hsa-miR-514a-3p, hsa-miR-514b-3p, hsa-miR-518c-5p, hsa-miR-5194, hsa-miR-5195-3p, hsa-miR-520d-5p, hsa-miR-524-5p, hsa-miR-541-3p, hsa-miR-548o-3p, hsa-miR-548q, hsa-miR-5582-3p, hsa-miR-5698, hsa-miR-5703, hsa-miR-603, hsa-miR-6081, hsa-miR-610, hsa-miR-6124, hsa-miR-615-3p, hsa-miR-6165, hsa-miR-625-5p,
hsa-miR-634, hsa-miR-6510-5p, hsa-miR-654-5p, hsa-miR-6731-5p, hsa-miR-6734-5p, hsa-miR-6738-5p, hsa-miR-6763-5p, hsa-miR-6764-3p, hsa-miR-6769a-5p, hsa-miR-6769b-5p, hsa-miR-6805-5p, hsa-miR-6820-5p, hsa-miR-6824-3p, hsa-miR-6825-5p, hsa-miR-6834-5p, hsa-miR-6838-5p, hsa-miR-6846-5p, hsa-miR-6848-5p, hsa-miR-6870-5p, hsa-miR-7-1-3p, hsa-miR-7-2-3p, hsa-miR-7-5p, hsa-miR-7106-5p, hsa-miR-7111-5p, hsa-miR-761,
hsa-miR-765, hsa-miR-766-3p, hsa-miR-7853-5p, hsa-miR-7978, hsa-miR-8064, hsa-miR-8085, hsa-miR-8485, hsa-miR-873-3p, hsa-miR-890, hsa-miR-9-5p, hsa-miR-92a-2-5p, hsa-miR-935, hsa-miR-939-5p, hsa-miR-98-3p, hsa-miR-98-5p
